ICD10:D512
Homo sapiens, DISEASES (Jensen lab), knowledge channel; confidence from 1 to 5

Genes annotated directly (1):
- TCN2 (transcobalamin 2): confidence 5, MedlinePlus
